# autosomal recessive nonsyndromic deafness 39

Organism: Mus musculus
Source: Rat Genome Database disease ontology annotations
Evidence codes: IAGP association of genotype and phenotype; ISO sequence orthology

An autosomal recessive nonsyndromic deafness that is characterized by prelingual onset with severe to profound, downsloping hearing loss and has material basis in mutation in the HGF gene on chromosome 7q21.

Genes annotated directly (1):
- Hgf (hepatocyte growth factor): IAGP from MouseDO; ISO from CTD; ISO from OMIM; 2 more

Identifier: DOID:0110497
Synonyms: autosomal recessive deafness 39; AUTOSOMAL RECESSIVE NONSYNDROMIC HEARING LOSS 39; DFNB39
Parent terms: is a autosomal recessive nonsyndromic deafness
